Organism: Homo sapiens
Source: RegNetwork

Targets (1):
ARNT

Regulator: SIM1 (SIM bHLH transcription factor 1)
